bithionol
Homo sapiens, DSigDB

Evidence: PubChem bioassay activity

Targets (44):
- ALDH1A1 (aldehyde dehydrogenase 1 family member A1): Potency 23.7558 uM
- ALOX15 (arachidonate 15-lipoxygenase): Potency 15.8489 uM
- AR (androgen receptor): Potency 17.264 uM; Potency 29.8493 uM; Potency 61.1306 uM
- BAZ2B (bromodomain adjacent to zinc finger domain 2B): Potency 50.1187 uM
- CYP19A1 (cytochrome P450 family 19 subfamily A member 1): Potency 15.3553 uM; Potency 15.3865 uM; Potency 21.1317 uM
- CYP3A4 (cytochrome P450 family 3 subfamily A member 4): Potency 15.8489 uM
- DRD1 (dopamine receptor D1)
- EIF4H (eukaryotic translation initiation factor 4H)
- ESR1 (estrogen receptor 1): IC50 3.94088 uM; Potency 6.9344 uM; Ratio Potency (uM) 7.06878 uM; ER Potency (uM) 25.6016 uM
- ESR2 (estrogen receptor 2): IC50 8.14715 uM
- GSTO1 (glutathione S-transferase omega 1)
- HCRTR1 (hypocretin receptor 1)
- HPGD (15-hydroxyprostaglandin dehydrogenase): Potency 31.6228 uM
- HSPB1 (heat shock protein family B (small) member 1): Ratio Potency (uM) 44.7725 uM
- HTT (huntingtin): Potency 10.0 uM
- KCNH2 (potassium voltage-gated channel subfamily H member 2)
- KCNQ1 (potassium voltage-gated channel subfamily Q member 1)
- MAPT (microtubule associated protein tau): Potency 14.1254 uM
- MCL1 (MCL1 apoptosis regulator, BCL2 family member): Absolute IC50 1.67 uM; IC50 1.89889 uM
- MCOLN3 (mucolipin TRP cation channel 3)
- MDM2 (MDM2 proto-oncogene)
- MDM4 (MDM4 regulator of p53)
- MRGPRX1 (MAS related GPR family member X1)
- NLRP1 (NLR family pyrin domain containing 1)
- NLRP3 (NLR family pyrin domain containing 3)
- NR1H4 (nuclear receptor subfamily 1 group H member 4): Ratio Potency (uM) 38.9952 uM
- PABPC1 (poly(A) binding protein cytoplasmic 1)
- PLA2G7 (phospholipase A2 group VII)
- POLB (DNA polymerase beta): Potency 22.3872 uM
- PPARD (peroxisome proliferator activated receptor delta): Potency 17.3739 uM; Potency 21.9286 uM; Ratio Potency (uM) 43.7533 uM
- PPME1 (protein phosphatase methylesterase 1)
- PPP1CA (protein phosphatase 1 catalytic subunit alpha)
- PREPL (prolyl endopeptidase like)
- RXRA (retinoid X receptor alpha): Potency 25.1189 uM
- S1PR1 (sphingosine-1-phosphate receptor 1)
- SAE1 (SUMO1 activating enzyme subunit 1)
- SLC12A5 (solute carrier family 12 member 5)
- SLC6A3 (solute carrier family 6 member 3)
- TDP1 (tyrosyl-DNA phosphodiesterase 1): Potency 14.9631 uM
- TSHR (thyroid stimulating hormone receptor)
- UBA2 (ubiquitin like modifier activating enzyme 2)
- UBE2I (ubiquitin conjugating enzyme E2 I)
- USP1 (ubiquitin specific peptidase 1): Potency 35.4813 uM
- VDR (vitamin D receptor): Potency 28.1838 uM
